Phenotype: disorganized barrel cortex
Species: Mus musculus
Database: Mouse Genome Informatics, Mammalian Phenotype annotations of single-gene genotypes
Description: derangement of the pattern of the discrete functional units of the somatosensory cortex that processes tactile information derived from the vibrissae
Identifier: MP:0000861
Synonyms: disorganised barrel cortex
Parent terms: is a abnormal barrel cortex morphology

Genes whose perturbation gives this phenotype (7):
- Adcy1 (adenylate cyclase 1): Adcy1<brl>/Adcy1<brl> PMID:8596955
- Gap43 (growth associated protein 43): Gap43<tm1Kmr>/Gap43<tm1Kmr> PMID:10430954
- Rims1 (regulating synaptic membrane exocytosis 1): Rims1<tm1Sud>/Rims1<tm1Sud> PMID:16525048
- Plxna4 (plexin A4): Plxna4<tm1Hfu>/Plxna4<tm1Hfu> PMID:15814794
- Pantr2 (POU domain, class 3, transcription factor 3 adjacent noncoding transcript 2): Pantr2<tm1Vlcg>/Pantr2<tm1Vlcg> PMID:24381249
- Grin2b (glutamate receptor, ionotropic, NMDA2B (epsilon 2)): Grin2b<tm1Mim>/Grin2b<tm1Mim> PMID:8789948
- Bhlhe22 (basic helix-loop-helix family, member e22): Bhlhe22<tm1Gan>/Bhlhe22<tm1Gan> PMID:18957218
